Gene set: pneumonia
Species: Homo sapiens
Database: Harmonizome dataset GeneRIF Biological Term Annotations
Description: A lung disease that involves lung parenchyma or alveolar inflammation and abnormal alveolar filling with fluid (consolidation and exudation). It results from a variety of causes including infection with bacteria, viruses, fungi or parasites, and chemical or physical injury to the lungs. It is accompanied by fever, chills, cough, and difficulty in breathing. (Experimental Factor Ontology, EFO_0003106)
Set type: biological term
Association: gene-biological term associations from literature-supported statements describing functions of genes
Measurement: association by literature curation

Genes (115):
IL4R, CFLAR, DEFB103B, BPI, GSTM1, IL13, CCL16, IL5, CCL2, CYBB, NLRP3, NPPA, CXCR6, MMP3, AKR1B10, TNNT2, LCN2, IL1B, VEGFA, BDNF, CCL19, TAC1, TNF, CMA1, MASP2,
CST3, SERPINA1, PDCD4, CALCA, SELPLG, AVP, CCL5, AGER, MMP2, PTAFR, FCGR2A, TLR9, AGTR1, AXL, PTGS2, TGFB1, IL4, MMP12, IRAK3, MUC5B, TLR3, TNFRSF8, CYP19A1, MBL2, COL1A1,
ELANE, CCL17, TIMP1, CLEC7A, ADM, CD14, MYLK, NTF3, PRKCA, SFTPD, TNC, STX2, PLAT, TIMP3, SPP1, TREM1, CR1, SERPINE1, CYP1A1, MIF, IL6, ACE, LTA, PLAUR, HMGB1,
IL1RN, CXCL12, NAMPT, CCRL2, SFTPA2, MMP7, CHI3L1, CTSB, MUC1, THBD, IL17A, HBM, MMP9, COL3A1, CCR7, CXCR4, TLR5, CCL21, TFPI, POSTN, CRP, FAS, IL18, DEFB4A, IL10,
ITGAM, CFTR, NEWENTRY, TXN, CASP6, LGALS9, KRT10, CD276, SLPI, IL13RA2, SOD3, IL13RA1, HMOX1, NPPB, CYSLTR2
